Organism: Canis lupus familiaris
Source: Gene Ontology annotations
Aspect: molecular function
Evidence codes: IBA biological aspect of ancestor; IEA electronic annotation

Genes annotated directly (1):
- COX15 (cytochrome c oxidase assembly homolog COX15): enables, IEA; IBA

GO term: heme A synthase activity
Catalysis of the reaction: Fe(II)-heme o + 2 acceptor + H2O = Fe(II)-heme a + 2 acceptor-H2. The conversion of heme o to heme a occcurs by two successive hydroxylations of the methyl group at C8 using water as the oxygen source. The first hydroxylation forms heme i, the second hydroxylation results in an unstable dihydroxymethyl group, which spontaneously dehydrates, resulting in the formyl group of heme A.
Identifier: GO:0120547
Parent terms: is a oxidoreductase activity, acting on CH or CH2 groups
